Organism: Homo sapiens
Source: miEAA, TransmiR Transcription factors precursor

microRNAs (145):
hsa-mir-6878, hsa-mir-7110, hsa-mir-607, hsa-mir-6890, hsa-mir-4648, hsa-mir-3193, hsa-let-7e, hsa-mir-4306, hsa-mir-3175, hsa-mir-1252, hsa-mir-6728, hsa-mir-603, hsa-mir-4437, hsa-mir-4450, hsa-mir-4512, hsa-mir-4726, hsa-mir-4756, hsa-mir-6872, hsa-mir-548v, hsa-mir-548z, hsa-mir-6773, hsa-mir-2861, hsa-mir-3185, hsa-mir-548s, hsa-mir-612,
hsa-mir-320b-1, hsa-mir-3654, hsa-mir-4683, hsa-mir-6847, hsa-mir-4489, hsa-mir-1255b-2, hsa-mir-4727, hsa-mir-3151, hsa-mir-663a, hsa-mir-5587, hsa-mir-1178, hsa-mir-6125, hsa-mir-4515, hsa-mir-99b, hsa-mir-4328, hsa-mir-3150a, hsa-mir-4485, hsa-mir-490, hsa-mir-5697, hsa-mir-1205, hsa-mir-3130-2, hsa-mir-6529, hsa-mir-3191, hsa-mir-4654, hsa-mir-5705,
hsa-mir-3929, hsa-mir-10523, hsa-mir-571, hsa-mir-5006, hsa-mir-3622a, hsa-mir-3622b, hsa-mir-4721, hsa-mir-647, hsa-mir-3157, hsa-mir-4789, hsa-mir-1206, hsa-mir-5707, hsa-mir-33a, hsa-mir-641, hsa-mir-24-2, hsa-mir-3621, hsa-mir-10395, hsa-mir-26b, hsa-mir-1307, hsa-mir-3190, hsa-mir-9898, hsa-mir-4728, hsa-mir-153-2, hsa-mir-1204, hsa-mir-3648-2,
hsa-mir-4774, hsa-mir-6124, hsa-mir-5694, hsa-mir-29b-2, hsa-mir-4734, hsa-mir-1238, hsa-mir-12136, hsa-mir-196a-2, hsa-mir-21, hsa-mir-125a, hsa-mir-6777, hsa-mir-6766, hsa-mir-6863, hsa-mir-6860, hsa-mir-3159, hsa-mir-142, hsa-mir-192, hsa-mir-23a, hsa-mir-2117, hsa-mir-6826, hsa-mir-4529, hsa-mir-211, hsa-mir-4779, hsa-mir-4505, hsa-mir-4690,
hsa-mir-499a, hsa-mir-1914, hsa-mir-6727, hsa-mir-1227, hsa-mir-7-3, hsa-mir-4448, hsa-mir-4708, hsa-mir-3960, hsa-mir-1910, hsa-mir-6810, hsa-mir-3134, hsa-mir-6789, hsa-mir-6513, hsa-mir-22, hsa-mir-6757, hsa-mir-3935, hsa-mir-6827, hsa-mir-194-2, hsa-mir-107, hsa-mir-4691, hsa-mir-10396a, hsa-mir-4736, hsa-mir-942, hsa-mir-4729, hsa-mir-6844,
hsa-mir-5087, hsa-mir-7106, hsa-mir-6836, hsa-mir-33b, hsa-mir-29c, hsa-mir-6794, hsa-mir-6762, hsa-mir-6776, hsa-mir-12118, hsa-mir-27a, hsa-mir-7113, hsa-mir-587, hsa-mir-6753, hsa-mir-548ah, hsa-mir-595, hsa-mir-4259, hsa-mir-1237, hsa-mir-4762, hsa-mir-3176, hsa-mir-1207

microRNA set: ESRRA
